Gene list: regulation of dna catabolic process
Species: Homo sapiens
Database: Harmonizome dataset GO Biological Process Annotations
Description: Any process that modulates the frequency, rate or extent of DNA catabolic process. (Gene Ontology, GO_1903624)
Link: http://amigo.geneontology.org/amigo/term/GO:1903624
Set type: biological process
Association: gene-biological process associations from curated gene annotations
Measurement: association by literature curation

Genes (10):
- AIFM1 (apoptosis inducing factor mitochondria associated 1)
- APAF1 (apoptotic peptidase activating factor 1)
- BAX (BCL2 associated X, apoptosis regulator)
- CASP3 (caspase 3)
- CIDEA (cell death inducing DFFA like effector a)
- DFFA (DNA fragmentation factor subunit alpha)
- GZMA (granzyme A)
- NPM1 (nucleophosmin 1)
- PCNA (proliferating cell nuclear antigen)
- SIRT1 (sirtuin 1)
